Organism: Mus musculus
Source: miEAA, GO Annotations indirect mature

microRNAs (87):
mmu-let-7b-5p, mmu-miR-1199-5p, mmu-miR-124-3p, mmu-miR-129-5p, mmu-miR-133a-3p, mmu-miR-136-5p, mmu-miR-140-5p, mmu-miR-149-5p, mmu-miR-15a-5p, mmu-miR-17-5p, mmu-miR-181a-5p, mmu-miR-1897-5p, mmu-miR-1912-5p, mmu-miR-1927, mmu-miR-1954, mmu-miR-1955-3p, mmu-miR-19a-3p, mmu-miR-19b-3p, mmu-miR-1a-3p, mmu-miR-223-3p, mmu-miR-24-3p, mmu-miR-26a-5p, mmu-miR-297a-5p, mmu-miR-297b-5p, mmu-miR-297c-5p,
mmu-miR-301b-3p, mmu-miR-3065-5p, mmu-miR-3074-1-3p, mmu-miR-3086-3p, mmu-miR-30e-5p, mmu-miR-3105-5p, mmu-miR-3110-3p, mmu-miR-3110-5p, mmu-miR-323-3p, mmu-miR-324-3p, mmu-miR-327, mmu-miR-329-3p, mmu-miR-33-5p, mmu-miR-335-3p, mmu-miR-340-5p, mmu-miR-342-3p, mmu-miR-344d-3p, mmu-miR-344e-3p, mmu-miR-3470a, mmu-miR-3470b, mmu-miR-3473c, mmu-miR-34b-5p, mmu-miR-362-3p, mmu-miR-362-5p, mmu-miR-365-3p,
mmu-miR-370-3p, mmu-miR-374c-5p, mmu-miR-377-3p, mmu-miR-410-3p, mmu-miR-425-5p, mmu-miR-466d-5p, mmu-miR-466f-3p, mmu-miR-466i-3p, mmu-miR-466i-5p, mmu-miR-466k, mmu-miR-466l-5p, mmu-miR-466m-3p, mmu-miR-466o-3p, mmu-miR-466q, mmu-miR-467f, mmu-miR-488-3p, mmu-miR-5101, mmu-miR-5125, mmu-miR-539-5p, mmu-miR-541-5p, mmu-miR-582-5p, mmu-miR-590-3p, mmu-miR-654-3p, mmu-miR-669b-5p, mmu-miR-669c-3p,
mmu-miR-669g, mmu-miR-669m-3p, mmu-miR-683, mmu-miR-686, mmu-miR-706, mmu-miR-714, mmu-miR-741-3p, mmu-miR-743a-3p, mmu-miR-743b-3p, mmu-miR-758-3p, mmu-miR-7b-5p, mmu-miR-9-5p

microRNA set: voltage-gated potassium channel complex (GO:0008076)
